# actin cytoskeleton organization

Organism: Danio rerio
Source: Gene Ontology annotations
Aspect: biological process
Evidence codes: IBA biological aspect of ancestor; IEA electronic annotation; IGI genetic interaction; IMP mutant phenotype; ISS sequence or structural similarity

A process that is carried out at the cellular level which results in the assembly, arrangement of constituent parts, or disassembly of cytoskeletal structures comprising actin filaments and their associated proteins.

Genes annotated directly (5):
- pard3ab (par-3 family cell polarity regulator alpha, b): acts upstream of or within, IMP PMID:28790366
- amotl2b (angiomotin like 2b): acts upstream of or within, IGI with ZFIN:ZDB-MRPHLNO-070530-2, ZFIN:ZDB-MRPHLNO-151216-3 PMID:28842668 | involved in, IBA
- phactr4a (phosphatase and actin regulator 4a): involved in, ISS; IBA
- phactr4b (phosphatase and actin regulator 4b): involved in, ISS; IBA
- amotl2a (angiomotin like 2a): acts upstream of or within, IGI with ZFIN:ZDB-MRPHLNO-070530-2, ZFIN:ZDB-MRPHLNO-151216-3 PMID:28842668 | involved in, IBA

Genes annotated directly: involved in, IBA (40):
- acap2a (ArfGAP with coiled-coil, ankyrin repeat and PH domains 2a)
- amot (angiomotin)
- amotl1 (angiomotin like 1)
- arhgef10 (Rho guanine nucleotide exchange factor 10)
- arhgef10la (Rho guanine nucleotide exchange factor 10 like a)
- arhgef10lb (Rho guanine nucleotide exchange factor 10 like b)
- ehbp1 (EH domain binding protein 1)
- fhl3a (four and a half LIM domains 3a)
- fhl3b (four and a half LIM domains 3b)
- limk1b (LIM domain kinase 1b)
- lix1 (limb and CNS expressed 1)
- lix1l (limb and CNS expressed 1 like)
- mical1 (microtubule associated monooxygenase, calponin and LIM domain containing 1)
- mical2a (microtubule associated monooxygenase, calponin and LIM domain containing 2a)
- mical2b (microtubule associated monooxygenase, calponin and LIM domain containing 2b)
- mical3a (microtubule associated monooxygenase, calponin and LIM domain containing 3a)
- mical3b (microtubule associated monooxygenase, calponin and LIM domain containing 3b)
- micall2b (mical-like 2b)
- mink1 (misshapen-like kinase 1)
- pdlim2 (PDZ and LIM domain 2 (mystique))
- pdlim3b (PDZ and LIM domain 3b)
- pdlim7 (PDZ and LIM domain 7)
- phactr3b (phosphatase and actin regulator 3b)
- si:ch211-195o20.7 (si:ch211-195o20.7)
- si:dkey-238i5.2 (si:dkey-238i5.2)
- sipa1l1 (signal-induced proliferation-associated 1 like 1)
- specc1 (sperm antigen with calponin homology and coiled-coil domains 1)
- specc1la (sperm antigen with calponin homology and coiled-coil domains 1-like a)
- specc1lb (sperm antigen with calponin homology and coiled-coil domains 1-like b)
- sptan1 (spectrin alpha, non-erythrocytic 1)
- sptb (spectrin, beta, erythrocytic)
- ssh1b (slingshot protein phosphatase 1b)
- ssh2a (slingshot protein phosphatase 2a)
- ssh2b (slingshot protein phosphatase 2b)
- stard13b (StAR related lipid transfer domain containing 13b)
- stard8 (StAR related lipid transfer domain containing 8)
- tesk1a (testis associated actin remodelling kinase 1a)
- tesk1b (testis associated actin remodelling kinase 1b)
- thsd7aa (thrombospondin, type I, domain containing 7Aa)
- zgc:162872 (zgc:162872)

Genes annotated directly: involved in, IEA (36):
pacsin2 xirp2a pfn1 pfn2b flnca fmnl3 fhod3a flnbb fhdc2 daam2 fhod3b xirp2b diaph2 fmnl1a flnba lmod2b inf2 fmnl2b fmnl2a fmnl1b flna xirp1 daam1b rhoj fhdc4
fmn2b fhod1 flncb fmn2a rock1 fhdc1 grid2ipa fmn1 fhdc3 daam1a wasf1

Genes annotated directly: involved in, IEA; IBA (5):
wasf3a, capzb, wasf2, si:ch73-362m14.4, zgc:109889

Further genes annotated to more specific terms (207):
ache, actb2, actn2b, actr2a, actr2b, actr3b, adprhl1, aif1l, alkbh4, anln, arhgap25, arhgef11, baiap2a, baiap2l1a, baiap2l1b, baiap2l2b, bcl2l16, brk1, cap2, catip, cbfb, cd2ap, cdc42bpab, cdc42bpb, cisha,
cmlc1, cnn1a, cnn1b, cnn2, coro1ca, coro1cb, coro2aa, coro6, cryabb, csrp3, dbnlb, desma, dlg1a, dlg1b, dnajb6b, dpysl3, elmo1, elmo3, enah, epb41a, epb41b, epb41l2, epb41l3a, epb41l4b, evla,
evlb, eys, fam171a1, flii, fscn1b, fscn2a, fut8a, gas2b, gas2l1, gas2l2, gjd6, gne, gsna, hip1, hip1rb, hs3st1l1, hspb9l, iqgap2, itgb5, jmy, klf1, klhl41a, klhl41b, lcp1, lima1b,
limd2, llgl1, llgl2, lmod1a, lmod2a, lmod3, lrrc39, marchf7, marcksl1a, marcksl1b, mcu, mef2aa, mef2ca, megf10, mnmip1, msrb2, mybpc2a, mybpc2b, mybpha, myh10, myh11a, myh11b, myh7, myh9b, mylk3,
myo18aa, myo18b, myo1ca, myo1d, myo1f, myo1g, myo1ha, myo5ab, myo5b, myo5c, myo6a, myo6b, myom1a, myom1b, myom2a, myot, myoz1b, naca, nckap1, neb, nrap, orai1b, pacsin1b, pgm5, plecb,
pls1, pls3, popdc1, ppp1r9a, ppp1r9ala, ppp1r9alb, ppp1r9ba, ppp2r3a, prox1a, qki2, qkia, qkib, rab11fip5a, rab11fip5b, rab13, rab25a, rflnb, rhoaa, rhoab, rhoac, rhobtb1, rhobtb2b, rhobtb4, rhocb, rhoga,
rhoh, rhoub, rock2b, rtkna, rtknb, samd14, scin, scinlb, sdc4, septin15, setd3, shroom1, shroom2a, shroom4, shtn1, si:ch211-133l11.10, si:ch211-218o21.4, si:ch211-236d3.4, si:dkey-178k16.1, si:dkey-197j19.6, si:dkey-40c11.2, smo, smyd1a, spire1a, spire1b,
spire2, srpk3, styxl2, syne2b, tagln, tango2, tcap, tln1, tmsb, tmsb2, tnni2a.4, tnnt3a, tnnt3b, tpm3, tpma, trpv4, ttc17, ttc8, ttn.1, twf2b, unc45b, vangl2, vaspb, vcp, vgll4a,
vill, wasa, washc1, washc3, washc5, wasla, zgc:114123

Identifier: GO:0030036
Synonyms: actin cytoskeleton organisation
Parent terms: is a cytoskeleton organization; is a actin filament-based process
Child terms with annotated genes: actin filament organization (141); cortical actin cytoskeleton organization (23); actomyosin structure organization (88); myosin filament organization (5); postsynaptic actin cytoskeleton organization (3)
